TG(18:1(11Z)/18:1(9Z)/20:5(5Z,8Z,11Z,14Z,17Z))
Homo sapiens, Harmonizome dataset HMDB Metabolites of Enzymes

Link: http://www.hmdb.ca/metabolites/HMDB49299
Set type: metabolite
Association: protein-metabolite associations by manual literature curation
Measurement: association by literature curation

Genes (34):
APOA1, APOA4, APOA5, APOB, APOC3, APOE, CD36, CEL, CES1, CETP, CPT1A, CPT1B, CPT2, DGAT1, DGAT2, LIPA, LIPC, LIPE, LIPF, LIPG, LPL, MGLL, MOGAT1, MOGAT2, MOGAT3,
MTTP, P4HB, PLB1, PNLIP, PNLIPRP1, PNLIPRP2, PNPLA3, PNPLA4, SLC27A1
